# glycoprotein 6-alpha-L-fucosyltransferase activity

Organism: Danio rerio
Source: Gene Ontology annotations
Aspect: molecular function
Evidence codes: IEA electronic annotation

Catalysis of the reaction: N(4)-{N-acetyl-beta-D-glucosaminyl-(1->2)-alpha-D-mannosyl-(1->3)-[N-acetyl-beta-D-glucosaminyl-(1->2)-alpha-D-mannosyl-(1->6)]-beta-D-mannosyl-(1->4)-N-acetyl-beta-D-glucosaminyl-(1->4)-N-acetyl-beta-D-glucosaminyl}-L-asparagine + GDP-L-fucose = N(4)-{N-acetyl-beta-D-glucosaminyl-(1->2)-alpha-D-mannosyl-(1->3)-[N-acetyl-beta-D-glucosaminyl-(1->2)-alpha-D-mannosyl-(1->6)]-beta-D-mannosyl-(1->4)-N-acetyl-beta-D-glucosaminyl-(1->4)-[alpha-L-fucosyl-(1->6)]-N-acetyl-beta-D-glucosaminyl}asparagine + GDP + H+.

Genes annotated directly (2):
- fut8b (fucosyltransferase 8b (alpha (1,6) fucosyltransferase)): enables, IEA
- fut8a (fucosyltransferase 8a (alpha (1,6) fucosyltransferase)): enables, IEA

Identifier: GO:0008424
Parent terms: is a alpha-(1->6)-fucosyltransferase activity; is a catalytic activity, acting on a glycoprotein
